GO term: thiamine diphosphokinase activity
Species: Candida albicans SC5314
Database: Gene Ontology annotations
Description: Catalysis of the reaction: ATP + thiamine = AMP + thiamine diphosphate.
Identifier: GO:0004788
Synonyms: thiamin diphosphokinase activity; thiamin pyrophosphokinase activity; thiamine pyrophosphokinase activity
Parent terms: is a diphosphotransferase activity
Aspect: molecular function
Evidence codes: IBA biological aspect of ancestor; IDA direct assay; IEA electronic annotation

Genes annotated directly (2):
- CAALFM_C503840WA (thiamine diphosphokinase): enables, IDA PMID:18652651; IBA
- CAALFM_C206080CA (uncharacterized protein): enables, IEA
